Phenotype: Aplasia of the 3rd finger
Species: Homo sapiens
Database: Human Phenotype Ontology gene annotations
Description: Absent 3rd finger.
Identifier: HP:0009460
Synonyms: Absent middle finger
Parent terms: is a Aplasia/Hypoplasia of the 3rd finger; is a Finger aplasia
Child terms with annotated genes: Aplasia of the distal phalanx of the 3rd finger (1); Absent middle phalanx of 3rd finger (1)

Genes with this phenotype in their diseases (3):
- EN1 (engrailed homeobox 1): ENDOVE SYNDROME, LIMB-BRAIN TYPE (OMIM:619218, 1/1)
- TBX3 (T-box transcription factor 3): ulnar-mammary syndrome (OMIM:181450, 1/3)
- TBX5 (T-box transcription factor 5): Holt-Oram syndrome (OMIM:142900, 1/1)

Further genes annotated to more specific terms (1):
- NSDHL (NAD(P) dependent 3-beta-hydroxysteroid dehydrogenase NSDHL)
